Organism: Homo sapiens
Source: miEAA, GO Annotations indirect mature

microRNAs (163):
hsa-miR-301b-3p, hsa-miR-30b-3p, hsa-miR-454-3p, hsa-miR-4703-5p, hsa-miR-1273h-5p, hsa-miR-3666, hsa-miR-3147, hsa-miR-302a-3p, hsa-miR-6732-3p, hsa-miR-4765, hsa-miR-5000-3p, hsa-miR-1286, hsa-miR-4668-3p, hsa-miR-455-3p, hsa-miR-5196-5p, hsa-miR-4646-5p, hsa-miR-4688, hsa-miR-6736-5p, hsa-miR-877-3p, hsa-miR-519c-3p, hsa-miR-4747-5p, hsa-miR-6843-3p, hsa-miR-8085, hsa-miR-320e, hsa-miR-6791-5p,
hsa-miR-302c-3p, hsa-miR-3125, hsa-miR-4715-3p, hsa-miR-138-1-3p, hsa-miR-302e, hsa-miR-6799-5p, hsa-miR-513b-5p, hsa-miR-423-5p, hsa-miR-301a-3p, hsa-miR-6512-5p, hsa-miR-6851-3p, hsa-miR-6780a-5p, hsa-miR-16-2-3p, hsa-miR-372-3p, hsa-miR-4708-3p, hsa-miR-6127, hsa-miR-128-3p, hsa-miR-4284, hsa-miR-520b-3p, hsa-miR-299-5p, hsa-miR-6825-3p, hsa-miR-6165, hsa-miR-6788-5p, hsa-miR-4423-3p, hsa-miR-4739,
hsa-miR-4727-3p, hsa-miR-30c-1-3p, hsa-miR-6809-5p, hsa-miR-429, hsa-miR-5685, hsa-miR-6779-5p, hsa-miR-3064-3p, hsa-miR-3942-5p, hsa-miR-548v, hsa-miR-519b-3p, hsa-miR-4530, hsa-miR-4756-5p, hsa-miR-6886-3p, hsa-miR-6501-3p, hsa-miR-4488, hsa-miR-204-3p, hsa-miR-548e-5p, hsa-miR-6731-5p, hsa-miR-16-5p, hsa-miR-6513-5p, hsa-miR-15a-5p, hsa-miR-7161-5p, hsa-miR-1321, hsa-miR-4697-5p, hsa-miR-4704-5p,
hsa-miR-6846-5p, hsa-miR-6878-5p, hsa-miR-185-5p, hsa-miR-6130, hsa-miR-4506, hsa-miR-1236-5p, hsa-miR-302d-3p, hsa-miR-6848-5p, hsa-miR-3122, hsa-miR-3689b-3p, hsa-miR-542-3p, hsa-miR-19b-3p, hsa-miR-1226-5p, hsa-miR-601, hsa-miR-486-3p, hsa-miR-221-3p, hsa-miR-6740-5p, hsa-miR-504-5p, hsa-miR-130b-3p, hsa-miR-4306, hsa-miR-34a-5p, hsa-miR-6129, hsa-miR-449a, hsa-miR-18a-3p, hsa-miR-5187-3p,
hsa-miR-519a-3p, hsa-miR-4295, hsa-miR-520e-3p, hsa-miR-30a-5p, hsa-miR-4728-5p, hsa-miR-4709-3p, hsa-miR-4292, hsa-miR-92a-1-5p, hsa-miR-520d-3p, hsa-miR-373-3p, hsa-miR-6133, hsa-miR-3916, hsa-miR-3184-5p, hsa-miR-520c-3p, hsa-miR-4797-5p, hsa-miR-1262, hsa-miR-4317, hsa-miR-3689c, hsa-miR-149-3p, hsa-miR-449b-5p, hsa-miR-6873-5p, hsa-miR-6859-5p, hsa-miR-200b-3p, hsa-miR-5003-5p, hsa-miR-6743-5p,
hsa-miR-887-5p, hsa-miR-6881-3p, hsa-miR-130a-3p, hsa-miR-374b-5p, hsa-miR-1-3p, hsa-miR-4644, hsa-miR-302b-3p, hsa-miR-6785-5p, hsa-miR-6883-5p, hsa-miR-200c-3p, hsa-miR-26b-5p, hsa-miR-6502-3p, hsa-miR-4510, hsa-miR-155-5p, hsa-miR-520a-3p, hsa-miR-4436a, hsa-miR-3910, hsa-miR-34c-5p, hsa-miR-196b-3p, hsa-miR-3689a-3p, hsa-miR-4701-3p, hsa-miR-218-5p, hsa-miR-8063, hsa-miR-450a-1-3p, hsa-miR-1237-5p,
hsa-miR-3913-5p, hsa-miR-361-5p, hsa-miR-30c-5p, hsa-miR-24-3p, hsa-miR-4690-3p, hsa-miR-5008-5p, hsa-miR-6848-3p, hsa-miR-548u, hsa-miR-4425, hsa-miR-30c-2-3p, hsa-miR-7106-5p, hsa-miR-7977, hsa-miR-195-3p

microRNA set: proton-transporting two-sector ATPase complex (GO:0016469)
